# aromatic-amino-acid:2-oxoglutarate transaminase activity

Organism: Schizosaccharomyces pombe
Source: Gene Ontology annotations
Aspect: molecular function
Evidence codes: IEA electronic annotation; ISO sequence orthology

Catalysis of the reaction: an L-alpha aromatic amino acid + 2-oxoglutarate = an aromatic oxo acid + L-glutamate.

Genes annotated directly (3):
- SPOM_SPAC56E4.03 (aromatic aminotransferase): enables, IEA
- SPOM_SPBC1773.13 (aromatic aminotransferase): enables, IEA; ISO
- SPOM_SPCC569.07 (aromatic aminotransferase): enables, IEA; ISO

Identifier: GO:0008793
Synonyms: aromatic amino acid aminotransferase activity; aromatic amino acid transferase activity; aromatic aminotransferase activity; aromatic-amino-acid:2-oxoglutarate aminotransferase activity
Parent terms: is a amino acid transaminase activity
Child terms with annotated genes: L-tyrosine:2-oxoglutarate transaminase activity (1)
